Organism: Xenopus laevis
Source: Alliance of Genome Resources disease annotations
Evidence codes: IEA electronic annotation

Associated genes (1):
- mfsd8.L (major facilitator superfamily domain containing 8 L homeolog): implicated via orthology, IEA based on MFSD8 (Hsa)

Disease: neuronal ceroid lipofuscinosis 7
A neuronal ceroid lipofuscinosis that is characterized by late-infantile onset of symptoms (seizures or motor impairment followed by mental regression, myoclonus, speech impairment, loss of vision, and personality disorders) and has material basis in homozygous or compound heterozygous mutation in the MFSD8 gene on chromosome 4q28.
Identifier: DOID:0110722
Synonyms: CLN7
Parent terms: is a autosomal recessive disease; is a neuronal ceroid lipofuscinosis
